Set: 18676831-Table1
Species: Homo sapiens
Database: Harmonizome dataset GeneSigDB Published Gene Signatures
Study: PMID:18676831
Link: http://genesigdb.org/genesigdb/signaturedetail.jsp?signatureId=18676831-Table1
Set type: PubMedID
Association: gene-PubMedID associations by PubMedID of publication reporting gene signature
Measurement: association by data aggregation

Genes (21):
- CDH3 (cadherin 3)
- UGT8 (UDP glycosyltransferase 8)
- TFCP2L1 (transcription factor CP2 like 1)
- CALB2 (calbindin 2)
- FERMT1 (FERM domain containing kindlin 1)
- ELAC1 (elaC ribonuclease Z 1)
- C1orf210 (chromosome 1 open reading frame 210)
- CHRM3 (cholinergic receptor muscarinic 3)
- PLEKHG4 (pleckstrin homology and RhoGEF domain containing G4)
- DSC2 (desmocollin 2)
- LARGE2 (LARGE xylosyl- and glucuronyltransferase 2)
- HORMAD1 (HORMA domain containing 1)
- PTEN (phosphatase and tensin homolog)
- SPSB1 (splA/ryanodine receptor domain and SOCS box containing 1)
- CHODL (chondrolectin)
- ITGB8 (integrin subunit beta 8)
- SIKE1 (suppressor of IKBKE 1)
- ODF2L (outer dense fiber of sperm tails 2 like)
- C21orf91 (chromosome 21 open reading frame 91)
- PAQR3 (progestin and adipoQ receptor family member 3)
- ANP32E (acidic nuclear phosphoprotein 32 family member E)
